Pathway: Notch
Species: Mus musculus
Database: Institute of Bioinformatics, Enrichment Map gene sets
Note: members projected from human orthologs

Genes (61):
Aph1b App Ccn3 Cirsr Cul1 Dll1 Dll3 Dll4 Dtx1 Ep300 Fbxw7 Fhl1 Furin Gsk3b Hdac1 Hdac2 Hes1 Hes6 Hey1 Hivep3 Itch Jag1 Jag2 Jak2 Kat2b
Lef1 Lfng Maml1 Maml2 Maml3 Mapk1 Mapk3 Mfng Ncor1 Ncor2 Ncstn Nfkb1 Notch1 Notch2 Notch3 Notch4 Numb Pofut1 Psen1 Psen2 Rbpj Rbx1 Rela Ring1 Sap30
Sin3a Skp1 Skp2 Smad1 Smad3 Smad4 Spen Stat3 Tcf3 Tle1 Yy1
